# Nr2e3 (mouse)

Organism: Mus musculus
Source: Enrichr library TRANSFAC and JASPAR PWMs
Set type: genes with a predicted binding motif of a transcription factor near the promoter
Resource: http://jaspar.genereg.net/html/DOWNLOAD/

Genes (139):
1700018B24Rik, 2610008E11Rik, 4930526I15Rik, 9830107B12RIK, Abhd12, Adam32, Aggf1, Arx, Atg16l1, Atp6v0a2, Atxn7, Bclaf1, Bhlhe23, Braf, Caprin2, Ccl28, Cenpe, Cfap57, Cldn3, Cldn34c1, Copg2, Crtap, Cyp2f2, D030047H15Rik, D16Ertd472e,
D830030K20Rik, Dcun1d4, Ddx19a, Dpp9, Duox2, Dxz4, Efnb1, Eif3m, Eif5a, Emc2, Epha6, Fggy, G6B, Galnt9, Gbe1, Ghsr, Glt6d2, Gm10058, Gm10147, Gm10230, Gm10488, Gm14632, Gm14744, Gm14819, Gm16378,
Gm3434, Gm5169, Gm5935, Gpr146, Gpr156, Gsdmcl-ps, H1f2, H2-K1, Hhipl1, Hmgn1, Il2, Isg15, Itgbl1, Itm2a, Kansl1l, Kcnmb1, Kirrel3, Klk7, Kng1, Krt20, Magea6, Marcksl1, Mark2, Mat2b, Mccc2,
Metap1, Metrn, Mir3100, Morn4, Mpv17l, Mterf3, Mtif3, Ncf4, Ndufaf4, Nfatc3, Nox1, Nr4a2, Or10x1, Or51i1, Or5as1, Orai3, Oser1, Pdcd6, Pelp1, Pgap6, Pias4, Plec, Pom121l12, Ppfia4, Ppil6,
Prss35, Psd2, Pth1r, Rasgrf1, Ripor3, Rn4.5s, Rtkn2, Scly, Sesn1, Slc25a41, Snord116, Snord116l1, Snord116l2, Snord73a, Sphk1, Spryd7, Mucl2, Tcf15, Tet1, Tfap2d, Thsd4, Tipin, Tmsb15a, Trerf1, Trex2,
Trip13, Trpd52l3, Trrap, Ube3a, Ucp3, Vamp7, Vipas39, Vmn1r234, Vmn2r114, Vmn2r115, Vti1b, Zdhhc23, Zfp609, Zfp738
